Organism: Homo sapiens
Source: miEAA, miRTarBase mature

microRNAs (20):
hsa-miR-122-5p hsa-miR-1228-5p hsa-miR-124-3p hsa-miR-1268a hsa-miR-1268b hsa-miR-15b-5p hsa-miR-185-5p hsa-miR-214-3p hsa-miR-335-5p hsa-miR-3619-5p hsa-miR-4524a-3p hsa-miR-4526 hsa-miR-6132 hsa-miR-6510-5p hsa-miR-6731-5p hsa-miR-6746-5p hsa-miR-6836-5p hsa-miR-6853-5p hsa-miR-761 hsa-miR-8085

microRNA set: TRIM29
